Cervical Intraepithelial Neoplasia
Homo sapiens, DisGeNET, all sources

UMLS: C0206708
Class: Neoplastic Process

Score 0.3 or more (2):
MTHFR, POU4F1

Score 0.1 to 0.3 (6):
CDKN2A, LCN2, TP53, VEGFA, PDXP, H3P10

Score below 0.1, mostly text-mined (390):
IL10, CST3, MYC, SEC14L2, BCL2, IFNG, TGFB1, TNF, HLA-DQB1, NFE2L2, PTGS2, ALB, STS, ERBB2, FHIT, GABPA, GSTM1, MAL, MKI67, REG3A, TERC, TLR4, PDAP1, PYCARD, CD274,
ACP3, ESR1, GSTT1, SERPIND1, HIF1A, HLA-A, HLA-DRB1, HMGB1, HRAS, LAMB2, MLH1, MTR, PCNA, UBE2B, EZR, ASAP2, MRPS30, PAPOLA, TUSC2, CADM1, HPGDS, ASAP1, MTPAP, MIB1, LINC01191,
APC, BMI1, CA9, CAT, CD44, CRP, CTNNB1, CYP1A1, FOXO1, HSPB1, HSPB2, IFNA1, IFNA13, IL1B, IL2, IDO1, LIPA, MDM2, MMP2, MUC1, NME1, PGR, PIK3CA, PSMA1, PTEN,
SIX1, SLC2A1, TAP1, TERT, SEC62, TLR2, TP53BP1, VIP, XRCC1, TP63, CFLAR, HSPB3, SLIT2, RAPGEF5, CTDSPL, RASSF1, EPB41L3, SIRT1, CABIN1, HAVCR1, FOXP3, ERAP1, APOBEC3G, RBM45, TAFA4,
CYCSP38, MIR124-2, MIR21, CCR2, ACVR2A, ADAR, ADM, AGT, ALK, ANXA2, XIAP, APOB, APRT, AR, ASCL1, SERPINC1, ATM, BAX, BUB1, CALR, CANX, CASP3, SERPINH1, CD247, CD80,
CD86, CD34, ENTPD1, LRBA, CDC6, CDH1, CDK2, CDKN1A, CDKN3, CENPA, CHEK1, CCR5, CSF3, CYP2D6, DAPK1, DAXX, ACE, NQO1, DPH1, DUT, EEF1A1, EGFR, EIF4G2, ENPEP, ESR2,
EXT1, ACSL1, FBN1, EFEMP1, FGF2, FGFR2, FOXM1, FLNB, FN1, GATA3, GEM, GLP1R, GNAO1, SFN, PDIA3, GSTM2, HLA-DQA1, HLA-DQB2, HLA-G, TNC, IFNAR1, IFNAR2, IGF2, IGFBP5, IL6,
IL7, CXCL8, IL9R, ITGA9, CD82, KCNH1, KCNMA1, KIR2DS4, KIR3DL1, KRT7, KRT14, KRT19, LAMA3, LGALS3, LGALS9, LTA, SMAD4, MCM5, MEST, MET, MFAP1, MIA2, MMP9, MPO, MYO1B,
MT-CO2, MTRR, MMUT, MYBL2, NELL1, NOTCH1, YBX1, NT5E, SERPINB2, PAX1, SERPINA5, PEG3, PLAUR, POLR2D, POU2F1, POU2F2, PPBP, PPP2R1B, MAPK1, MAP2K5, PRL, PRLR, PSMB8, PSMB9, PSMD2,
PTCH1, PTGER3, PTN, RAB5A, RAN, RAP1A, RARB, RB1, RBBP4, RBP4, REN, ROBO1, ROBO2, RP9, S100A7, S100A9, S100A11, CXCL12, SDHD, PMEL, STIL, SLC6A2, SLC22A1, SLC22A2, SNAI1,
SOD1, SOX2, STAT3, AURKA, TFPI, TGFBR1, TIAM1, TLR3, TNFRSF1B, UBE3A, VCP, VEGFC, VHL, VIM, XK, XPNPEP2, ZIC1, FGF23, HMGA2, ARID1A, USO1, NUMB, PDE5A, BECN1, NRP1,
CCNA1, MBD2, LIMD1, SLC6A5, CACNA2D2, CD163, PLAA, GDF15, EI24, PIEZO1, KEAP1, MFN2, ABCB6, TSPAN1, NET1, CFDP1, NXF1, LAMTOR5, PDPN, MASP2, NES, PPARGC1A, NLRP1, KLRK1, KDM4B,
LPIN1, SASH1, SIRT3, ANGPTL2, MTREX, MKRN1, PART1, FGF21, RABGEF1, EFEMP2, SMARCAL1, SYCP3, GEMIN4, GMNN, METTL9, ANGPTL4, TLR7, ATRAID, KLF13, CMPK1, TLR9, TERF2IP, CPVL, PRPF38B, IMP3,
FBXW7, LAPTM4B, AGK, DIABLO, ACKR3, AKR1B10, SEMA6A, SMOC1, SEMA4A, CENPH, MLVI4, MUL1, VTCN1, PANK2, RUBCNL, PPP1R2C, PDCD1LG2, CD276, ST6GALNAC5, EMC6, HAVCR2, DCLK3, IL33, SLC52A3, KIR3DL3,
TWIST2, ADSS1, CMPK2, IDO2, NRK, ANKS4B, IS1, OR10A4, STING1, VHLL, MIRLET7C, MIR100, MIR10A, MIR124-1, MIR125A, MIR126, MIR143, MIR145, MIR146A, MIR152, MIR15B, MIR20A, MIR218-2, MIR22, MIR25,
MIR27A, MIR29A, MIR34A, MIR99A, LHX8, MIR378A, KIR2DL5B, MIR551B, MIR466, MICA, KLRC4-KLRK1, COMMD3-BMI1, MTCO2P12, LOC110806263, LINC02605
